Organism: Homo sapiens
Source: Human Phenotype Ontology gene annotations

Genes with this phenotype in their diseases (2):
- PDHA1 (pyruvate dehydrogenase E1 subunit alpha 1): pyruvate dehydrogenase E1-alpha deficiency (OMIM:312170)
- BCS1L (BCS1 ubiquinol-cytochrome c reductase complex chaperone): GRACILE syndrome (OMIM:603358)

Phenotype: Chronic lactic acidosis
A chronic form of lactic acidemia.
Identifier: HP:0004925
Parent terms: is a Lactic acidosis; is a Chronic acidosis
